# Ohdo syndrome

Organism: Homo sapiens
Source: Rat Genome Database disease ontology annotations
Evidence codes: EXP inferred from experiment

A syndrome that is characterized by blepharophimosis, ptosis, dental hypoplasia, hearing impairment and intellectual disability.

Genes annotated directly (1):
- MED12 (mediator complex subunit 12): EXP from CTD

Further genes annotated to more specific terms (3):
- UBE3B (ubiquitin protein ligase E3B)
- KAT6B (lysine acetyltransferase 6B)
- SMARCA2 (SWI/SNF related BAF chromatin remodeling complex subunit ATPase 2)

Identifier: DOID:0060289
Synonyms: Blepharophimosis Syndrome Ohdo Type; mental retardation, congenital heart disease, blepharophimosis, blepharoptosis and hypoplastic teeth; Ohdo Blepharophimosis syndrome; Ohdo-Madokoro-Sonoda syndrome; tetra-amelia, ectodermal dysplasia, and lacrimal duct abnormality
Parent terms: is a ptosis; is a blepharophimosis; is a intellectual disability; is a congenital heart disease; is a ectodermal dysplasia; is a syndrome; is a Ectromelia
Child terms with annotated genes: Ohdo syndrome, SBBYS variant (3); Ohdo Syndrome, X-Linked (1)
